SALL3 (Homo sapiens): relations recorded in MSigDB transcription factor motif sets

SALL3 has its expression controlled by ALX1; ATP12A; BPTF; CDC5L; CEBPG; FOXF2; FOXM1; FOXO1; FOXO3; FOXO4; FOXQ1; HNF1A; IRF7; LEF1; LHX3; MECOM; MEF2A; MYOG; PAX4; PDX1; POU1F1; POU2F1; POU3F2; PRRX2; SOX5.
SALL3 has its expression controlled by SRY; TEF; TRAF4; VSX1.